DnaJ-1 (DnaJ-like-1) (part 1 of 2)
Drosophila melanogaster, GTRD 18.06

Method: at least one ChIP-seq meta-cluster of the factor in the promoter, -1000 to +100 bp from the transcription start site

Bound genes (5548):
128up, 14-3-3epsilon, 4E-T, a, a10, a6, Aatf, Abca3, ABCB7, Abcd1, Abcd3, abd-A, Abi, Abl, Abp1, Ac76E, Acat1, AcCoAS, Ace, achi, Ack, Ack-like, Acn, ACOX1, Acox3,
Acox57D-p, Acph-1, acs, Acsl, Acsx2, Acsx4, Act42A, Act5C, Actbeta, Actn, Actn3, ACXD, Ada, Ada2a, Ada2b, Adar, Adat1, Adck1, Adck5, Adgf-A, Adgf-A2, Adk2, Adk3, adp, Adsl,
Adss, Aduk, Afg3l2, aft, Afti, AGBE, ago, AGO1, Agpat1, Agpat2, Agpat3, Agpat4, agt, AhcyL1, AhcyL2, AIF, AIMP1, AIMP2, AIMP3, ais, Ak2, Ak3, Ak6, akirin, Akr1B,
Akt, Aladin, AlaRS-m, Ald1, Aldh-III, Aldh7A1, Alg-2, Alg1, Alg10, Alg11, Alg12, Alg14, Alg2, Alg9, Alh, alien, ALiX, Alms1a, Alp1, Alp12, alpha-Cat, alpha-Catr, alpha-Est1, alpha-Est7, alpha-Est8,
alpha-Est9, alpha-Man-Ia, alpha-Man-IIa, alpha-Man-IIb, alpha-PheRS, alpha4GT1, alphaKap4, alphaSnap, alphaTub84B, alphaTub84D, Alr, Als2, alt, Amacr, AMPdeam, Amph, AMPKalpha, amrt, ana, ana1, ana3, anchor, angel, anne, Antp,
AnxB10, AnxB11, AnxB9, aop, aos, AOX3, ap, AP-1-2beta, AP-1gamma, AP-1sigma, Apc, APC10, Apc2, ApepP, aph-1, apolpp, app, APP-BP1, Appl, Aprt, Aps, apt, Apt1, Aptx, AQP,
ara, aralar1, Arc1, Arf1, Arf4, Arf6, ArfGAP3, Arfrp1, arg, Arglu1, Argp, ArgRS, ArgRS-m, Arl2, Arl4, Arl5, Arl6IP1, Arl8, armi, Arms, Arp1, Arp10, Arp8, Arpc1, Arpc2,
Arpc5, arr, Ars2, Art1, Art3, Art4, Art8, Arts, Asator, asf1, ash1, Ask1, asl, AsnRS-m, asp, Asph, ASPP, AspRS, AspRS-m, asrij, asRNA:bsAS, asRNA:CR42547, asRNA:CR42871, asRNA:CR43425, asRNA:CR43463,
asRNA:CR43467, asRNA:CR43470, asRNA:CR43481, asRNA:CR43609, asRNA:CR43629, asRNA:CR43730, asRNA:CR43809, asRNA:CR43833, asRNA:CR43875, asRNA:CR43889, asRNA:CR43916, asRNA:CR43933, asRNA:CR44019, asRNA:CR44053, asRNA:CR44067, asRNA:CR44169, asRNA:CR44291, asRNA:CR44367, asRNA:CR44375, asRNA:CR44429, asRNA:CR44431, asRNA:CR44724, asRNA:CR44807, asRNA:CR44843, asRNA:CR44850,
asRNA:CR44962, asRNA:CR44982, asRNA:CR44989, asRNA:CR44996, asRNA:CR45008, asRNA:CR45009, asRNA:CR45126, asRNA:CR45131, asRNA:CR45142, asRNA:CR45162, asRNA:CR45175, asRNA:CR45281, asRNA:CR45479, asRNA:CR45481, asRNA:CR45525, asRNA:CR45612, asRNA:CR45620, asRNA:CR45663, asRNA:CR45868, asRNA:CR45874, asRNA:CR45891, asRNA:CR45895, asRNA:CR45912, asRNA:CR46005, asRNA:CR46082,
asRNA:CR46093, asRNA:CR46107, asRNA:CR46262, asRNA:CR46263, ast, AstA-R1, Asx, Atac1, Atac2, Atac3, Atat, ATbp, Ate1, Atf6, Atg1, Atg13, Atg16, Atg18a, Atg18b, Atg3, Atg4a, Atg4b, Atg5, Atg7, Atg8a,
Atg9, ath, atl, atms, Atox1, ATP6AP2, ATP7, ATP8A, Atpalpha, ATPCL, ATPsynB, ATPsynC, ATPsynD, ATPsynE, ATPsynF, ATPsynO, AttA, Atx2, Atxn7, aub, aurB, aus, aux, ave, Axn,
axo, Axud1, B-H1, B4, B52, bab2, baf, bai, ball, bam, Bap55, bark, barr, baz, bbc, bbg, BBS1, bbx, BCAS2, Bcat, bcd, bchs, BckdhA, BckdhB, BCL7-like,
Bdbt, bdwf, be, BEAF-32, beag, beg, Bem46, bero, Best1, Best2, Bet3, Bet5, beta'COP, beta-Man, beta-PheRS, beta4GalNAcTA, beta4GalNAcTB, betaCOP, betaggt-I, betaGlu, betaTub56D, BHD, Bhmt, bi, BI-1,
bic, BicD, Bicra, bif, BigH1, Bin1, bin3, bip1, bisc, blanks, Blm, Blos1, Blos4, blot, blp, blw, Bmcp, bmm, bnl, boca, bocks, BOD1, Boh1, Boh2, boi,
bol, bon, Boot, BORCS5, BORCS7, botv, BoYb, br, Br140, Brca2, Brd7-9, Brf, Brms1, brn, bru2, Bruce, brun, brv3, bs, bsd, bsf, BTBD9, btd, BthD, Btnd,
btz, Bub1, Bub3, BubR1, Buffy, Bug22, BuGZ, bun, bves, bwa, Bx, Bx42, by, bys, c11.1, c12.1, c12.2, C15, C3G, cactin, cad, Cadps, Caf1-105, Caf1-180, Caf1-55,
cag, CAHbeta, cal1, CalpA, Cals, caly, CaMKII, Camp, cana, CanB, Cand1, Cap-D2, Cap-G, Cap-H2, Caper, car, CASK, casp, Cat, caup, cav, caz, Cbp20, Cbs, Ccdc114,
Ccdc58, Ccdc85, CCHa1-R, CCHa2, Ccm3, CCT2, CCT4, CCT7, Ccz1, CD98hc, Cdc14, Cdc16, Cdc2rk, Cdc37, Cdc42, Cdc45, Cdc5, Cdc50, Cdc6, Cdc7, Cdep, CdGAPr, cdi, cDIP, Cdk2,
CDK2AP1, Cdk5, Cdk7, cdm, CenB1A, CenG1A, Cenp-C, Cep135, Cep164, Cep97, Cerk, cert, cerv, Cf2, Cfp1, Cftr, cg, CG10011, CG10026, CG10038, CG10053, CG10055, CG10068, CG10098, CG10126,
CG10137, CG10139, CG10171, CG10177, CG10194, CG10195, CG10209, CG10222, CG10232, CG1024, CG10254, CG10257, CG10265, CG10274, CG10283, CG10286, CG10321, CG10332, CG10333, CG10340, CG10344, CG10347, CG10348, CG10353, CG10395,
CG10405, CG10413, CG10417, CG10418, CG10428, CG10431, CG10433, CG10435, CG10445, CG10462, CG10465, CG10466, CG10470, CG10494, CG10508, CG10510, CG10512, CG10555, CG10561, CG10565, CG10581, CG10584, CG10600, CG10602, CG10616,
CG10621, CG10631, CG10646, CG10669, CG10738, CG1074, CG10747, CG10764, CG10803, CG10809, CG10853, CG10859, CG10863, CG10874, CG10903, CG10907, CG1092, CG10931, CG10936, CG10947, CG10948, CG10949, CG10959, CG10962, CG10973,
CG10979, CG10984, CG1103, CG11030, CG11035, CG11044, CG11050, CG11089, CG11095, CG11109, CG11123, CG11125, CG11127, CG11134, CG11141, CG11149, CG11151, CG1116, CG11164, CG11168, CG11178, CG11180, CG11248, CG11257, CG11263,
CG11267, CG11279, CG11309, CG11333, CG11334, CG11342, CG11360, CG11396, CG11398, CG11409, CG11413, CG11414, CG11417, CG11426, CG11436, CG11444, CG11454, CG11456, CG11474, CG11504, CG11523, CG11537, CG11555, CG11560, CG11563,
CG11583, CG11590, CG11596, CG11597, CG11601, CG11608, CG1161, CG11617, CG11638, CG11655, CG11658, CG11674, CG11686, CG11714, CG1172, CG11722, CG11723, CG11737, CG11756, CG11777, CG11779, CG11790, CG11811, CG11815, CG11825,
CG11828, CG11837, CG11839, CG11857, CG11858, CG11883, CG11902, CG11906, CG11920, CG11927, CG11929, CG11961, CG11964, CG11970, CG11975, CG11983, CG11999, CG12025, CG12035, CG12054, CG12056, CG12065, CG12075, CG12081, CG12084,
CG12099, CG12104, CG12112, CG12118, CG12121, CG12123, CG12128, CG12155, CG12171, CG12177, CG12194, CG12213, CG12219, CG12236, CG12237, CG12241, CG12253, CG1227, CG12288, CG12290, CG12299, CG1231, CG12320, CG12321, CG12325,
CG1233, CG12343, CG1236, CG12379, CG12384, CG1239, CG12391, CG12395, CG12402, CG12520, CG12541, CG12560, CG12567, CG12576, CG12608, CG12617, CG12643, CG1265, CG12659, CG12698, CG12702, CG1271, CG12713, CG12728, CG12766,
CG12773, CG12795, CG12811, CG12818, CG12848, CG12849, CG12851, CG12863, CG12877, CG12883, CG12895, CG12909, CG12920, CG12929, CG12942, CG12945, CG12974, CG12986, CG13001, CG13004, CG13005, CG13014, CG13016, CG13018, CG13032,
CG13045, CG1307, CG13084, CG13088, CG1309, CG13096, CG13097, CG13124, CG13126, CG13148, CG13151, CG1316, CG1317, CG13170, CG13177, CG13192, CG13197, CG13216, CG13220, CG13248, CG13252, CG13284, CG13295, CG13312, CG13319,
CG13321, CG13326, CG13334, CG13339, CG13344, CG13373, CG13380, CG13392, CG13430, CG1344, CG13445, CG13482, CG13484, CG13501, CG13506, CG13531, CG1354, CG13551, CG13575, CG13585, CG13599, CG13603, CG13609, CG13623, CG13630,
CG13654, CG13667, CG13671, CG13689, CG13698, CG13707, CG13742, CG13748, CG13760, CG13766, CG13771, CG13775, CG13784, CG13850, CG13868, CG13896, CG13912, CG13917, CG13926, CG13933, CG13970, CG13982, CG13994, CG14005, CG14036,
CG14043, CG14053, CG14074, CG14079, CG14085, CG14100, CG14102, CG14104, CG14130, CG14135, CG1416, CG14182, CG14186, CG14194, CG14196, CG14210, CG14220, CG14223, CG14229, CG14230, CG14232, CG14244, CG14252, CG14253, CG14270,
CG14273, CG14275, CG14286, CG14292, CG14304, CG14309, CG14312, CG14314, CG14321, CG14322, CG14339, CG14352, CG14355, CG14400, CG14401, CG14408, CG14411, CG14414, CG14434, CG14435, CG14440, CG14441, CG14442, CG14451, CG14464,
CG14478, CG14483, CG14502, CG14545, CG14561, CG14562, CG14609, CG14610, CG14613, CG14618, CG14621, CG14629, CG14630, CG14645, CG14647, CG14650, CG14657, CG14664, CG14667, CG1468, CG14683, CG14695, CG14696, CG14710, CG14712,
CG14715, CG14721, CG14722, CG14757, CG14762, CG14767, CG14795, CG14803, CG14805, CG14810, CG14817, CG14829, CG1486, CG14860, CG14864, CG14883, CG14903, CG14907, CG1492, CG14931, CG14969, CG14982, CG14990, CG14995, CG15011,
CG15012, CG15014, CG15025, CG15073, CG15082, CG15096, CG15097, CG15111, CG15117, CG15118, CG15120, CG15160, CG15208, CG15211, CG15221, CG1523, CG15247, CG15279, CG1529, CG15308, CG1532, CG15347, CG15356, CG15362, CG15365,
CG15375, CG15386, CG15404, CG1542, CG15432, CG15435, CG15439, CG15443, CG15445, CG15456, CG15465, CG15484, CG15514, CG15517, CG15525, CG15528, CG15530, CG15533, CG15536, CG15601, CG15611, CG15643, CG15695, CG15706, CG1571,
CG15715, CG15717, CG1572, CG15739, CG15742, CG15743, CG15747, CG1575, CG15760, CG15767, CG15771, CG15812, CG15814, CG1582, CG15824, CG15891, CG15912, CG15914, CG15923, CG15930, CG1607, CG1622, CG1628, CG1632, CG1635,
CG1636, CG1637, CG1640, CG1647, CG1662, CG1663, CG16700, CG1671, CG16711, CG16717, CG16721, CG16734, CG16762, CG1677, CG16779, CG16787, CG16790, CG16863, CG16865, CG16868, CG16888, CG16890, CG16896, CG16903, CG16935,
CG16953, CG16974, CG16989, CG17002, CG17019, CG1703, CG17065, CG17068, CG17110, CG17141, CG17145, CG17162, CG17163, CG17168, CG17219, CG17224, CG17230, CG17233, CG17260, CG17264, CG17327, CG17328, CG17343, CG17361, CG17385,
CG17486, CG17490, CG1750, CG17508, CG17528, CG17544, CG17562, CG17568, CG17574, CG17598, CG17600, CG17612, CG1764, CG17646, CG17648, CG17652, CG17658, CG17660, CG17681, CG17683, CG17712, CG17734, CG17746, CG17754, CG17768,
CG17806, CG17807, CG17816, CG17834, CG1785, CG17855, CG17883, CG18004, CG18011, CG18048, CG18081, CG18088, CG18094, CG1812, CG18170, CG18171, CG18259, CG18262, CG18273, CG1835, CG18418, CG18428, CG18508, CG18528, CG18596,
CG18605, CG18659, CG18661, CG18766, CG18809, CG18870, CG1907, CG1910, CG1927, CG1941, CG1943, CG1951, CG1983, CG1998, CG2004, CG2006, CG2017, CG2059, CG2076, CG2100, CG2116, CG2124, CG2126, CG2129, CG2147,
CG2182, CG2186, CG2200, CG2202, CG2218, CG2246, CG2247, CG2260, CG2310, CG2321, CG2493, CG2519, CG2533, CG2604, CG2611, CG2614, CG2641, CG2656, CG2685, CG2691, CG2694, CG2701, CG2712, CG2736, CG2747,
CG2765, CG2767, CG2790, CG2794, CG2818, CG2852, CG2875, CG2887, CG2909, CG2924, CG2926, CG2931, CG2938, CG2972, CG2993, CG30001, CG30010, CG30015, CG30020, CG30022, CG30046, CG3008, CG3009, CG30091, CG30096,
CG30099, CG30100, CG30103, CG30120, CG30122, CG30156, CG30159, CG30161, CG30183, CG3021, CG30269, CG30273, CG30289, CG30291, CG3032, CG3036, CG30377, CG30379, CG3038, CG30389, CG30394, CG3040, CG30423, CG30427, CG30428,
CG3045, CG30466, CG30467, CG30484, CG30503, CG3061, CG3071, CG31021, CG31036, CG3104, CG31064, CG3107, CG31076, CG31098, CG31109, CG31122, CG31125, CG31126, CG31145, CG31195, CG31223, CG31224, CG31229, CG31259, CG31278,
CG31279, CG31337, CG31344, CG31368, CG31381, CG31407, CG31436, CG31441, CG31457, CG31493, CG31510, CG31516, CG31522, CG31523, CG31550, CG3156, CG31601, CG31626, CG3163, CG31633, CG31636, CG31637, CG31638, CG31643, CG31650,
CG31674, CG31715, CG31743, CG31751, CG31759, CG31776, CG31789, CG31793, CG31798, CG31800, CG31810, CG3184, CG31915, CG31922, CG31955, CG31957, CG31974, CG3198, CG31998, CG31999, CG32017, CG32022, CG32024, CG32066, CG32069,
CG32075, CG32091, CG32095, CG32099, CG32100, CG32104, CG32107, CG32109, CG32112, CG32147, CG32187, CG32196, CG3224, CG32249, CG3225, CG3226, CG32263, CG32264, CG32267, CG32278, CG32281, CG32301, CG32313, CG32320, CG32344,
CG32369, CG32407, CG32409, CG32436, CG32440, CG32452, CG3246, CG32473, CG32486, CG32500, CG3251, CG32512, CG32533, CG32536, CG32537, CG32554, CG32573, CG32576, CG32625, CG32638, CG32647, CG32700, CG32708, CG32756, CG32767,
CG32772, CG32812, CG32813, CG32814, CG32816, CG32832, CG3294, CG33017, CG33062, CG3308, CG33080, CG3309, CG33093, CG33111, CG33116, CG33155, CG33169, CG33170, CG33172, CG33177, CG33217, CG33228, CG33230, CG33272, CG33281,
CG33298, CG33303, CG33307, CG33331, CG33332, CG33346, CG3335, CG3337, CG3342, CG33453, CG33465, CG33474, CG33493, CG33506, CG33523, CG3358, CG33626, CG33632, CG33635, CG33647, CG33672, CG33679, CG33695, CG33721, CG33775,
CG33791, CG33932, CG33941, CG33958, CG33981, CG33995, CG34005, CG34012, CG34015, CG34039, CG34054, CG3407, CG3408, CG34116, CG34126, CG34132, CG34133, CG34140, CG34163, CG34164, CG34195, CG34199, CG3420, CG34203, CG34210,
CG34213, CG34228, CG34229, CG34231, CG34232, CG34242, CG34244, CG34253, CG34284, CG34288, CG34290, CG34299, CG3430, CG34308, CG34310, CG34313, CG34315, CG34331, CG34334, CG3434, CG34345, CG34347, CG3437, CG34376, CG34386,
CG34396, CG34404, CG34408, CG34417, CG34447, CG34457, CG34459, CG3448, CG3500, CG3520, CG3527, CG3529, CG3534, CG3548, CG3552, CG3556, CG3558, CG3566, CG3587, CG3589, CG3594, CG3618, CG3625, CG3626, CG3631,
CG3632, CG3634, CG3638, CG3651, CG3652, CG3655, CG3662, CG3663, CG3698, CG3703, CG3719, CG3726, CG3740, CG3744, CG3760, CG3764, CG3776, CG3777, CG3788, CG3792, CG3793, CG3803, CG3808, CG3815, CG3817,
CG3829, CG3847, CG3857, CG3860, CG3862, CG3894, CG3902, CG3909, CG3918, CG40045, CG40191, CG4022, CG40228, CG4041, CG4042, CG4069, CG4074, CG4101, CG41099, CG41128, CG4119, CG41378, CG4174, CG4186, CG4210,
CG42232, CG42238, CG42239, CG42258, CG42260, CG42268, CG42271, CG4230, CG42307, CG42324, CG42327, CG42340, CG42342, CG42353, CG42360, CG42361, CG42369, CG42371, CG42372, CG42376, CG4238, CG4239, CG42394, CG42445, CG42455,
CG42488, CG42500, CG42512, CG42518, CG42526, CG42542, CG42557, CG42558, CG42561, CG42564, CG42568, CG42588, CG42637, CG42663, CG4267, CG42671, CG42674, CG42676, CG42680, CG4269, CG42694, CG42709, CG42711, CG42714, CG42724,
CG42726, CG42727, CG42747, CG42810, CG42813, CG4282, CG42832, CG42837, CG4286, CG4293, CG4294, CG43066, CG43072, CG43155, CG43163, CG4318, CG43190, CG43191, CG43293, CG43295, CG43316, CG4332, CG43322, CG43342, CG43346,
CG43348, CG43367, CG4338, CG4360, CG43658, CG43736, CG43737, CG43739, CG43783, CG43796, CG43799, CG43844, CG43867, CG4390, CG44000, CG44001, CG44002, CG44004, CG44088, CG44194, CG4424, CG44249, CG4452, CG4459, CG4476,
CG44774, CG44838, CG4496, CG4497, CG45002, CG4502, CG45049, CG45060, CG45069, CG45080, CG45086, CG45087, CG45088, CG45089, CG45092, CG45100, CG45101, CG4511, CG4553, CG4565, CG4570, CG4592, CG4593, CG4596, CG4598,
CG4610, CG4612, CG4615, CG4617, CG4619, CG4622, CG4627, CG46280, CG46281, CG4629, CG46303, CG46306, CG46307, CG46309, CG46311, CG46320, CG46321, CG46339, CG4645, CG4658, CG4676, CG4678, CG4707, CG4709, CG4730,
CG4733, CG4751, CG4766, CG4768, CG4806, CG4820, CG4829, CG4853, CG4854, CG4860, CG4866, CG4872, CG4882, CG4884, CG4896, CG4911, CG4927, CG4942, CG4949, CG4951, CG4970, CG4975, CG4984, CG4991, CG5003,
CG5004, CG5021, CG5026, CG5033, CG5039, CG5043, CG5056, CG5065, CG5068, CG5087, CG5098, CG5112, CG5114, CG5116, CG5126, CG5174, CG5180, CG5181, CG5191, CG5196, CG5199, CG5214, CG5235, CG5250, CG5254,
CG5262, CG5273, CG5274, CG5290, CG5292, CG5323, CG5327, CG5339, CG5359, CG5377, CG5388, CG5399, CG5412, CG5439, CG5447, CG5455, CG5466, CG5478, CG5498, CG5504, CG5510, CG5515, CG5543, CG5554, CG5555,
CG5577, CG5592, CG5611, CG5646, CG5653, CG5664, CG5674, CG5676, CG5704, CG5707, CG5721, CG5726, CG5727, CG5731, CG5742, CG5746, CG5757, CG5758, CG5767, CG5770, CG5787, CG5793, CG5800, CG5805, CG5808,
CG5815, CG5828, CG5846, CG5877, CG5885, CG5886, CG5902, CG5913, CG5916, CG5934, CG5946, CG5958, CG5961, CG5973, CG5989, CG6005, CG6006, CG6023, CG6028, CG6040, CG6051, CG6073, CG6083, CG6094, CG6153,
CG6154, CG6171, CG6178, CG6179, CG6180, CG6191, CG6230, CG6236, CG6254, CG6276, CG6282, CG6287, CG6293, CG6294, CG6299, CG6310, CG6324, CG6325, CG6329, CG6340, CG6345, CG6409, CG6415, CG6418, CG6420,
CG6421, CG6424, CG6425, CG6426, CG6428, CG6429, CG6454, CG6465, CG6470, CG6479, CG6511, CG6550, CG6567, CG6574, CG6583, CG6607, CG6610, CG6621, CG6654, CG6656, CG6659, CG6664, CG6674, CG6678, CG6683,
CG6685, CG6686, CG6693, CG6695, CG6700, CG6707, CG6726, CG6729, CG6761, CG6769, CG6788, CG6791, CG6805, CG6833, CG6847, CG6878, CG6891, CG6928, CG6933, CG6959, CG6961, CG6962, CG6966, CG6983, CG6984,
CG7006, CG7011, CG7024, CG7029, CG7049, CG7065, CG7071, CG7083, CG7099, CG7101, CG7110, CG7115, CG7120, CG7130, CG7137, CG7156, CG7166, CG7168, CG7182, CG7218, CG7220, CG7227, CG7239, CG7246, CG7255,
CG7322, CG7326, CG7328, CG7332, CG7369, CG7376, CG7379, CG7382, CG7384, CG7386, CG7408, CG7453, CG7457, CG7458, CG7460, CG7484, CG7506, CG7509, CG7518, CG7523, CG7530, CG7544, CG7546, CG7550, CG7556,
CG7564, CG7632, CG7639, CG7646, CG7650, CG7655, CG7656, CG7692, CG7694, CG7706, CG7707, CG7728, CG7730, CG7741, CG7744, CG7745, CG7747, CG7755, CG7766, CG7772, CG7800, CG7872, CG7879, CG7881, CG7889,
CG7903, CG7906, CG7914, CG7920, CG7943, CG7945, CG7963, CG7966, CG7970, CG7987, CG7997, CG8001, CG8003, CG8004, CG8010, CG8031, CG8036, CG8046, CG8060, CG8064, CG8079, CG8089, CG8097, CG8112, CG8128,
CG8152, CG8155, CG8173, CG8176, CG8180, CG8187, CG8188, CG8191, CG8195, CG8197, CG8202, CG8204, CG8209, CG8230, CG8249, CG8289, CG8298, CG8300, CG8301, CG8306, CG8312, CG8314, CG8321, CG8323, CG8326,
CG8388, CG8389, CG8401, CG8405, CG8414, CG8441, CG8461, CG8468, CG8478, CG8490, CG8500, CG8501, CG8507, CG8516, CG8520, CG8531, CG8545, CG8547, CG8568, CG8578, CG8607, CG8611, CG8613, CG8617, CG8620,
CG8635, CG8642, CG8654, CG8671, CG8673, CG8675, CG8677, CG8728, CG8745, CG8765, CG8768, CG8778, CG8785, CG8814, CG8833, CG8834, CG8837, CG8839, CG8841, CG8861, CG8870, CG8892, CG8915, CG8924, CG8925,
CG8927, CG8929, CG8939, CG8950, CG8993, CG9003, CG9008, CG9018, CG9044, CG9062, CG9067, CG9068, CG9084, CG9098, CG9107, CG9114, CG9117, CG9123, CG9135, CG9150, CG9171, CG9175, CG9205, CG9213, CG9215,
CG9231, CG9240, CG9281, CG9300, CG9302, CG9304, CG9328, CG9330, CG9344, CG9346, CG9360, CG9380, CG9386, CG9391, CG9399, CG9406, CG9410, CG9471, CG9518, CG9536, CG9547, CG9555, CG9577, CG9578, CG9581,
CG9588, CG9609, CG9626, CG9630, CG9643, CG9646, CG9662, CG9667, CG9727, CG9737, CG9743, CG9752, CG9775, CG9776, CG9784, CG9795, CG9799, CG9801, CG9839, CG9853, CG9855, CG9875, CG9886, CG9890, CG9902,
CG9915, CG9920, CG9922, CG9961, CG9967, CG9988, CG9992, chb, Chc, Chchd2, Chd1, Chd3, CheA56a, CheB42c, CheB93a, CheB93b, cher, Chi, chic, chico, chif, chinmo, chk, CHKov1, ChLD3,
chm, Chmp1, CHMP2B, chn, CHOp24, Chpf, Chrac-16, chrb, Cht2, CIAPIN1, cic, cin, cindr, Cirl, Ciz1, ck, Cka, CkIalpha, CkIIalpha, CkIIalpha-i1, CkIIbeta, Cks30A, cl, Clamp, Claspin,
Clbn, Clc, ClC-b, ClC-c, Clic, CLIP-190, Cln3, Cln7, ClpP, CLS, clt, clu, cm, cmb, cmet, Cmpk, Cmtr1, cN-IIIB, cnc, Cnep1r2, cni, cnn, cno, Cnot4, Cnx99A,
Coa7, Cog2, Cog7, cold, colt, comt, cona, Cont, conu, conv, Coq2, Coq3, Coq5, Coq6, Coq7, Coq8, corn, coro, corolla, Cortactin, corto, cos, COX4, COX5B, COX6B,
COX7A, COX7AL2, COX7C, COX8, Cp110, Cp19, Cp190, cpa, cpb, cpo, Cpr, Cpr60D, Cpr62Ba, Cpr67Fb, Cpsf100, Cpsf160, Cpsf6, Cpsf73, CR14117, CR15345, CR18217, CR33221, CR33222, CR33318, CR33319,
CR42875, CR43142, CR43158, CR43361, CR43670, CR43671, CR44003, CR44383, CR44906, CR45033, CR45315, CR45716, Crag, CRAT, crc, CrebA, CrebB, CREG, Creld, CRIF, crim, Crk, crm, crn, croc,
crok, CROT, crp, Crtc, Cse1, Csk, Csl4, CSN1b, CSN3, CSN5, CSN7, Csp, CstF50, CstF64, csul, csw, ct, cta, CtBP, CTCF, Cth, CtIP, Ctl1, Ctns, ctp,
ctrip, CtsB, CtsF, CtsL1, CtsL4, Ctu2, cu, Cubn2, cue, Cul2, Cul3, Cul5, Cul6, cup, cv-2, cv-d, Cwc25, CycA, CycB, CycB3, CycC, CycD, CycE, CycK, CycT,
CycY, Cyfip, CYLD, Cyp1, Cyp12a4, Cyp12b2, Cyp12e1, cyp33, Cyp40, Cyp4e2, Cyp6a16, Cyp6a17, Cyp6a20, Cyp6a22, Cyp6a23, Cyp6a9, Cyp6t1, Cyp9c1, Cyp9f3, cype, cyr, cyst, Cyt-b5, Cyt-c-p, Cyt-c1,
D, D1, D12, D19A, D19B, D2hgdh, d4, da, DAAM, Daao1, dachs, Dad, daed, dah, dally, dao, Dap160, dare, Dark, daw, Daxx, Dbp45A, Dbp73D, Dbp80, dbr,
DCAF12, Dci, dco, DCP1, Dcps, Dcr-2, DCTN1-p150, DCTN3-p24, DCTN5-p25, Dd, Ddrgk1, Ddx1, Ddx56, Deaf1, defl, Dek, deltaCOP, Dera, Dfd, Dg, Dgat2, Dgkepsilon, dgo, Dgp-1, dgrn,
dgt1, dgt4, dgt5, Dh31-R, Dh44, Dhc36C, Dhc64C, dhd, Dhdds, Dhit, Dhpr, Dhps, Dhx15, dia, Diap1, Dic1, didum, Diedel, Dif, dikar, Dim1, Dip-B, Dip-C, DIP-epsilon, DIP1,
DIP2, Dis3, disco, disco-r, disp, dl, Dlc90F, dlg1, Dlg5, Dlic, Dlip1, Dlip2, Dlish, Dll, dmpd, dmt, Dmtn, DnaJ-60, DnaJ-H, DNAlig1, DNAlig4, dnc, dnk, dnr1, Doa,
Doc1, Doc2, Doc3, dock, dod, Dok, dome, dop, dor, Dora, Dp, Dp1, dpa, Dpck, DPCoAC, Dph1, Dph2, Dph4, Dpm1, Dpm3, DppIII, dpr18, dpr19, dpr2, dpr20,
Dpy-30L1, Dr, Drak, Drat, dre4, Dredd, Dref, Drep4, Drgx, drk, drm, Droj2, Dronc, Drp1, drpr, Dscam1, dsd, Dsp1, dsx, dtn, Dtwd2, Duba, DUBAI, dup, Dus2,
Dus4, dUTPase, dwg, dx, Dyb, Dyrk2, Dyrk3, Dyro, Dys, E(bx), E(Pc), e(r), E(spl)mbeta-HLH, E(var)3-9, e(y)3, E(z), E23, E2f1, E2f2, E5, ea, Eaf, ear, eas, east,
Eato, ebd1, ebo, ec, Echs1, eco, ECSIT, ed, Edem2, EDTP, eEF1alpha1, eEFSec, eff, Efr, Egfr, Egfrap, egg, egh, Eglp1, Eh, Ehbp1, eIF1A, eIF2alpha, eIF2Balpha, eIF2Bbeta,
eIF2Bepsilon, eIF2beta, eIF3a, eIF3b, eIF3c, eIF3d1, eIF3f1, eIF3h, eIF3l, eIF3m, eIF4A, eIF4B, eIF4E1, eIF4E6, eIF4EHP, eIF4G1, eIF4G2, eIF4H1, eIF5B, Eip63E, Eip75B, Eip78C, Ekar, elB, elm,
EloA, Elp1, Elp2, Elp3, Elp4, Elp6, Elys, ema, emb, EMC1, EMC10, EMC2A, EMC2B, EMC3, EMC6, EMC8-9, emei, emp, ems, en, EndoA, EndoB, EndoGI, Eno, Enoph,
ens, Ent1, Ent2, Eo, Epg5, Eph, Ephrin, Eps-15, Ercc1, eRF1, eRF3, ergic53, erm, Ero1L, ERp44, ERp60, ERR, Es2, esc, Esyt2, Ets21C, Ets96B, Evi5, ewg, exex,
Exn, Exo70, exu, ey, eya, eyg, f-cup, fab1, faf, Fak, fal, FAM21, Fam92, FANCI, Fancl, Fancm, fand, Fas1, Fas2, FASN1, fat-spondin, Fatp1, Fatp3, fax, FBgn0001974,
FBgn0003888, FBgn0004364, FBgn0010812, FBgn0015393, FBgn0025687, FBgn0026370, FBgn0028974, FBgn0028993, FBgn0029082, FBgn0029899, FBgn0030170, FBgn0030294, FBgn0032906, FBgn0033075, FBgn0033465, FBgn0034496, FBgn0035707, FBgn0035987, FBgn0037010, FBgn0038421, FBgn0038639, FBgn0039450, FBgn0039959, FBgn0050497, FBgn0051713,
FBgn0052226, FBgn0058178, FBgn0082953, FBgn0083984, FBgn0086047, FBgn0086080, FBgn0086082, FBgn0259700, FBgn0260388, FBgn0260441, FBgn0261014, FBgn0261353, FBgn0261381, FBgn0262511, FBgn0264816, FBgn0265182, FBgn0265185, FBgn0265186, FBgn0265189, FBgn0265190, FBgn0265191, FBgn0265193, FBgn0265434, FBgn0266421, FBgn0266452,
FBgn0266526, FBgn0267727, FBgn0267912, FBgn0284250, fbl, fbp, Fbxl4, FBXO11, Fbxo42, fd96Cb, Fdh, fdl, Fdx2, FeCH, Fem-1, Fen1, fend, feo, fest, Fgop2, Fhos, Fibp, Fic, fidipidine, Fign,
Fili, Fip1, fipi, Fis1, Fit1, Fit2, Fitm, fiz, Fkbp12, Fkbp14, Fkbp39, Fkbp59, fl(2)d, Flacc, Flad1, FLASH, flfl, fliI, fln, flr, flw, Fmo-2, fmt, fng, Fnta,
foi, fok, for, FoxK, foxo, Fpps, fray, FRG1, frj, Frl, frtz, fru, fry, fs(1)h, fs(1)K10, fs(1)M3, fs(1)N, fs(1)Yb, fs(2)ltoPP43, fsd, Fsn, ftz-f1, fu, Fuca, FucT6
